GO term: mitochondrial electron transport, cytochrome c to oxygen
Species: Mus musculus
Database: Gene Ontology annotations
Description: The transfer of electrons from cytochrome c to oxygen that occurs during oxidative phosphorylation, mediated by the multisubunit enzyme known as complex IV.
Identifier: GO:0006123
Parent terms: is a aerobic electron transport chain; part of mitochondrial ATP synthesis coupled electron transport
Aspect: biological process
Evidence codes: IBA biological aspect of ancestor; IEA electronic annotation; ISO sequence orthology

Genes annotated directly (1):
- Cox4i2 (cytochrome c oxidase subunit 4I2): involved in, IEA; IBA; ISO

Genes annotated directly: involved in, IBA (5):
Cox6a2, mt-Co3, Cycs, Cox6a1, Cyct

Genes annotated directly: involved in, IEA; IBA (4):
Cox7c, Cox5a, Cox4i1, Cox5b

Genes annotated directly: involved in, IEA (8):
Cox7a1, Cox7a2, Cox7a2l, Cox7b, Cox7b2, Cox8a, Cox8b, Cox8c
